# autophagy of nucleus

Organism: Homo sapiens
Source: Harmonizome dataset GO Biological Process Annotations 2023
Set type: biological process
Association: gene-biological process associations from curated gene annotations
Measurement: association by literature curation

A selective form of autophagy, by which damaged or non-essential parts of the nucleus, or even an entire nucleus is degraded. (Gene Ontology, GO_0044804)

Genes (19):
ATG12, ATG13, ATG2A, ATG2B, ATG3, ATG5, ATG7, ATG9A, ATG9B, RB1CC1, SNX33, SNX7, ULK1, ULK2, ULK3, WDR45, WDR45B, WIPI1, WIPI2

Link: http://amigo.geneontology.org/amigo/term/GO_0044804
